# pharynx

Organism: Danio rerio
Source: FishEnrichr library Phenotype GeneRIF
Set type: genes linked to the term through PubMed papers that mention both

Genes (15):
edn1, fgf8a, fgfr1a, fgfr2, foxi1, grhl3, nkx2-5, nup62l, tbx1, vgll4a, vgll4b, vgll4l, wnt11, wnt4, wnt8a
